Organism: Homo sapiens
Source: Enrichr library PFOCR Pathways 2023
Set type: genes read from a pathway figure of a published paper
Resource: https://pfocr.wikipathways.org/

Genes (9):
ADAR, CASP9, CUTA, IFNG, IL6, IRF3, IRF9, PML, SOCS3

Gene set: PMC5780146 F6
Study: PMC5780146
